# Pancreas_Nakamura04_84genes

Organism: Homo sapiens
Source: GeneSigDB
Tissue: Pancreas
Study organism: Human
Platform: Custom cDNA Array
Source paper: PMID 14767473, Table41

Table 4. List of 84 candidate genes for prognosis

Genes (80):
AARS1, ACAD9, ACO1, AGR2, ARPC3, ATP1A1, ATP5IF1, ATP5PO, BABAM2, CASP4, CCT6A, COA1, DAG1, DDX3Y, DEDD2, EEF1G, EHBP1, EIF2S2, EIF3C, FAM168B, FLOT2, GLS, GOLGA3, GPBP1, GPRC5C,
GRB10, GRB14, GSTM1, HK1, HM13, HSP90AA1, HSPA1B, HSPD1, HSPH1, KLHL21, LAMP1, MICU1, MOK, MRPL3, MTMR1, NOMO1, NR4A1, PCYT1A, PLEKHB2, PPP3CA, PRKACB, PRSS1, PSMB4, PSMD14, PUF60,
QARS, RAB25, RPL13A, RPL17, RPL23A, RPL38, RPLP1, RPLP2, RPS11, RPS2, RTF2, SCAP, SENP2, SERPINA5, SHMT2, SLC35B1, SLIRP, SORBS2, SYNGR2, TOP1MT, TPD52L2, TPM3, TSPO, TUFM, UXS1,
VPS37B, WARS1, YME1L1, ZBTB7C, ZC3H15
